# Masitinib

Organism: Homo sapiens
Source: DSigDB
Evidence: PubChem bioassay activity

Targets (1):
- YES1 (YES proto-oncogene 1, Src family tyrosine kinase): Potency 0.345 uM
